# Buschke-Ollendorff syndrome

Organism: Xenopus laevis
Source: Alliance of Genome Resources disease annotations
Evidence codes: IEA electronic annotation

A syndrome characterized by multiple subcutaneous nevi or nodules and osteopoikilosis that has material basis in heterozygous mutation in the LEMD3 gene on chromosome 12q14.3.

Associated genes (2):
- lemd3.S (LEM domain containing 3 S homeolog): implicated via orthology, IEA based on LEMD3 (Hsa)
- lemd3.L (LEM domain containing 3 L homeolog): implicated via orthology, IEA based on LEMD3 (Hsa)

Identifier: DOID:0111536
Synonyms: BOS; dermatofibrosis lenticularis disseminata; dermatofibrosis lenticularis disseminata with osteopoikilosis; dermatoosteopoikilosis; disseminated dermatofibrosis with osteopoikilosis; LEMD3-RELATED CONDITION
Parent terms: is a autosomal dominant disease; is a syndrome; is a Isolated Osteopoikilosis
